CXXC4 (CXXC finger protein 4)
Homo sapiens, ChEA3 tissue library, brain

Content: genes co-expressed with the factor in samples of this tissue

Co-expressed genes (300):
SFTA3, NREP, CSNK1A1, MARCKS, NPC1L1, NPEPPS, RP11-492C2.1, CAPZA3, PRPS1L1, MTNR1A, WSB1, PRSS27, JAM2, RND3, DPYSL2, OR7E1P, DAAM1, NHSL1, FAM117B, MRPL42, ZC2HC1A, IDH1, BAZ2B, RP4-635A23.4, GPATCH2,
FUBP1, SRSF6, SAXO2, ASNSP6, RPS3AP24, PPP1CB, IGDCC4, ERCC8, TMEM105, NKX2-1, SLC44A5, PBX1, ANKRD10, HMGCS1, ZFHX4, RP1-76C18.1, EPM2AIP1, ZNF518A, OTX2, GLG1, PON2, MLLT3, TGFBR1, MEP1A, CYP1A2,
TMEM41B, PPIP5K2, DDAH1, CASP14, MBIP, MAGED4, ARIH1, REEP3, SLC30A2, ARID2, PCDHA4, PTBP2, NCKAP1L, AEBP2, SERPINA10, ZNF665, RP11-460G11.2, TP53BP1, ZNF286A, TMEM33, TMEM209, FZD3, SLFN12L, PIAS1, SLC39A9,
SALL3, PBX3, TIA1, SKIL, SLITRK2, LDHAL6CP, RP11-124L9.1, PTEN, ADH4, UBA6, TRA2A, SET, KLHL7, FAM227A, MEIOC, TRPM8, ZSWIM6, STMN1, MIER1, SULT1C4, EIF2S3, PRDM14, SHPRH, LCLAT1, GLIPR1L1,
KDM5B, CIROZ, TBL1XR1, TOX3, PATE4, RNASEL, PNLIPP1, PTPN7, ZNF835, DELEC1, GFRA1, PPP6R3, FBXO48, NDE1P2, N4BP2, PTGIR, B3GALT1, RFX3, FGD4, ZNF8, KRT6B, EYA3, MCOLN2, SLC5A1, MDM4,
RP11-286N22.8, RP11-484L7.2, CKAP5, C1QTNF9, TCF23, RDX, CH17-260O16.1, ADGRL2, ST8SIA4, RP11-203I2.2, POU5F2, RAP2C, ZNF969P, ZNF780A, RAD52, RAB3B, EIF4E, EPPIN, ZNF697, G6PC1, NDUFV2P1, IL10, MTF2, TECRL, ANKRD45,
SOX14, TTC28, RO60, BAG4, GLRA1, SARNP, SLC9A4, MAP6, AMD1P4, FOXL2NB, INO80D, STRN3, ASB18, LIN7C, CREB1, EIF3E, HYAL4, PSMA4, AASS, TNRC6B, CXADR, MLLT11, THRAP3, RP11-490K7.4, DUSP6,
DCUN1D1, SEC22B, VANGL2, TCTN2, MAGED4B, NCOA3, DUTP1, IGF1R, PCDHGA1, PCMTD2, AKR1B15, PAN3, KLRK1, DNMT3A, LRIG2, CTCFL, SH2D3A, AKAP13, AC156455.2, APELA, SOX9, GREB1L, ZBTB37, FMO5, DYRK2,
RP11-597G23.1, CTC-543D15.1, IL12RB1, SCLT1, NPM1P10, MAP1B, EDNRB, HEATR4, TNFRSF9, ZNF117, KLHL33, TOR1AIP2, GLRA2, AC008565.1, ZNF675, PCMTD1, RP11-307A17.2, AC010886.2, CDH12, AOX2P, ARID4A, LECT2, MTPAP, ACVR2A, SHH,
KANSL1, SRPRB, VEPH1, AC008072.1, ZNF813, TET1, XRRA1, LY9, ETNK1, NANOG, CRMP1, CAPZA1, NIBAN3, ZNF445, TNKS, NECTIN3, ZC3H12D, HIBCH, ANKRD20A19P, TMCC1, CHRM5, PDZRN4, MORF4L1, HAMP, IP6K2,
CDH6, SLIT2, STMN2, PTPRVP, HNRNPA1P50, WNK3, XPR1, POGLUT1, ANKLE1, NME7, REV3L, CALM2, HTN3, CD84, RIMKLB, TRDMT1, SLC36A2, YWHAZ, JKAMP, SLX4IP, CNOT9, DSG3, PDE6A, LSM12, DCUN1D4,
KIR3DX1, LRRTM4, EYS, MEIS1, POLR1G, RAB2B, DRC3, CORIN, LRP6, CEP78, HNRNPA1P10, CCDC38, HSD17B2, BMPR1A, DPY19L4, RP11-250H24.2, ACSM6, WHAMMP3, SPATA6L, RIBC2, PDS5B, KANSL1L, H2BC26, AASDH, SERPINB10
